# dutasteride

Organism: Homo sapiens
Source: Harmonizome dataset CTD Gene-Chemical Interactions
Set type: chemical
Association: gene-chemical associations by manual literature curation
Measurement: association by literature curation

Finasteride in which the tert-butyl group is replaced by a 2,5-bis(trifluoromethyl)phenyl group. A synthetic 4-azasteroid, dutasteride is a selective inhibitor of both the type 1 and type 2 isoforms of steroid 5alpha-reductase, an intracellular enzyme that converts testosterone to 5alpha-dihydrotestosterone. Dutasteride is used for the treatment of symptomatic benign prostatic hyperplasia in men with an enlarged prostate gland. (Chemical Entities of Biological Interest Ontology, CHEBI_521033)

Genes (1):
- SRD5A1 (steroid 5 alpha-reductase 1)

Link: http://ctdbase.org/detail.go?type=chem&acc=C108373
